# SOX11 (SRY-box transcription factor 11)

Organism: Homo sapiens
Source: ChEA3 tissue library, fibroblast
Content: genes co-expressed with the factor in samples of this tissue

Co-expressed genes (300):
SNRPE, SNRPG, GCSH, NDUFC2, UBE2D3, SRP14, EEF1E1, DPY30, HSBP1, LSM5, STMN1, TOMM5, TXNDC17, MRPS18C, CACYBP, MOB4, RNF2, ZCRB1, PDCD5, COA6, AP3S1, GTF2A2, SRP9, UBE2N, HNRNPH1,
CKS2, NDUFA1, NDUFA12P1, GNG5, AP1S2, CYCS, OR10G1P, H3-3B, RBIS, ISCA2, ATP5MK, TMEM70, FKBP3, SVIP, PSMA4, METTL5, PSMA2, RP11-589C21.1, RAMAC, UBE2D1, HMGN3, SUMO1, CNNM2, GPN3, STMP1,
MRPS23, COX16, LLPH, NDUFAB1, ATP5MJ, PTGES3, PRRG3, AK6, HDAC2, POLR2K, TSPAN6, RP11-345J4.5, SMN2, BCAS2, GTF2H5, MAGOHB, GLRX2, LCMT2, EAPP, BTF3L4, RDH11, SUB1, SPCS2, CMC1, KGD4,
MRPL22, MPLKIP, SAP18, IER3IP1, ATP5MG, VBP1, SRP19, RAB2A, NDUFA5, KATNBL1, HMGB1, UBLCP1, VPS29, UQCRQ, RRP15, CETN3, MTRNR2L12, TSLIG1, SNRPD1, ZFAND6, TCEAL9, KRT10, DNAAF2, CALM2, COX6C,
RP11-1325J9.1, PSMA3, ATP5MC3, MRPL13, DNMT3A, UBE2E3, TBC1D7, CCDC112, TCEAL7, EID1, RAB1A, NDUFAF4, COA8, JPT1, GTF3C6, CMC2, PSMG4, TXNL1, SMIM15, RAB18, SEM1, CNOT7, H2AZ1, SDCBP, ARPC5,
NBDY, MED19, HSPE1, POLR2F, EFNA5, C14orf119, RP11-154D6.2, COX20, TMEM223, SH3BGRL, VAPA, RBX1, TPRKB, TMEM258, MIEN1, PET100, CEP41, GLRX3, DSTN, NDUFC1, VTA1, TIMM9, C15orf61, DCAF13, CMAS,
YWHAQ, RCN2, AC011043.1, C18orf32, BMPR1B, EYA1, DNAJC19, ZNF706, EIF1B, TP53RK, MAD2L1, RPSAP48, TIMM13, PSMD14, CADM1, SUMO2, MED21, ACOT13, MPHOSPH6, TMEM126B, EMC4, TIMM10, PAIP2, PRKRA, CWF19L2,
TXNDC9, SERP1, SLC38A6, PIN4, COX5A, TCEAL8, LIN52, NSL1, PYURF, GDPGP1, SSB, RAP1B, PLEKHA3, PDCD10, CRIPT, SLITRK5, DCTN6, SSBP1, MRPS11, RO60, SKP1, CASP6, SMARCE1, TMBIM4, EMC8,
UBE2V2, KCNJ3, PTS, CAMK2B, EIF4E, RWDD1, FABP5, CAPZA2, ENY2, PTN, PPA1, NDUFA3, NDUFS4, MRPL42, MNAT1, CNBP, PSMB1, ITGB3BP, DDX52, PPA2, NDUFB6, MED4, PPP3CA, UBE2D2, NEMF,
MRPL52, HPF1, SLIRP, CHCHD1, UTP11, LRRC69, GMNN, MIX23, CNN3, APOOL, CCDC90B, PSMD10, ATG12, HEPACAM, HMGN5, RAB11A, MRPL1, TRMT10C, GNG11, MRPL15, CNPY2, PCMT1, CDO1, NME7, RP11-232D9.4,
COMMD6, DNM1P30, RP13-650G11.1, VN1R65P, TMSB15A, SRSF3, SCYL3, RPF2, NDUFB3, CHCHD7, ARLN, UQCR11, CAMTA1, PSMC6, CEP15, ABRACL, RP11-63N3.2, RP11-250H24.7, AC151960.1, OR1AC1P, MCTS1, CYP2C60P, AC073987.2, SS18L2, RP6-14C6.3,
OSBPL9P5, TRBV23-1, CST9LP2, RP11-358N4.5, OR10G5P, RP11-453N3.7, MTND4LP19, MTCO3P46, RP11-796L2.1, MTND2P3, IGKV2OR2-10, MTND4LP25, AP000457.2, AC005176.1, RP11-1217F2.20, CTC-550B14.10, RP11-212D3.2, IGKV2D-36, AC005042.3, RP5-901A4.5, HMGN1P32, SELENOT, RP11-143N13.4, KRTAP19-10P, IGKV2OR2-7
